Bacteroides ovatus ATCC 8483: curated Gene Ontology annotations
Source: UniProt-GOA
Evidence codes: IDA direct assay; IMP mutant phenotype; ISS sequence or structural similarity

sphingolipid biosynthetic process (biological process, GO:0030148)
- spt (Serine palmitoyltransferase): involved in, IMP PMID:31071294

symbiotic process benefiting host (biological process, GO:0085030)
- BACOVA_02651 (SusD-like protein BACOVA_02651): involved in, IDA PMID:24463512
- BACOVA_02645 (Beta-galactosidase BoGH2A): involved in, IDA PMID:24463512
- BACOVA_02659 (Beta-glucosidase BoGH3B): involved in, IDA PMID:24463512
- BACOVA_02654 (Non-reducing end alpha-L-arabinofuranosidase BoGH43A): involved in, IDA PMID:24463512
- BACOVA_02656 (Non-reducing end alpha-L-arabinofuranosidase BoGH43B): involved in, IDA PMID:24463512
- BACOVA_02646 (Alpha-xylosidase BoGH31A): involved in, IDA PMID:24463512
- BACOVA_02644 (Beta-glucosidase BoGH3A): involved in, IDA PMID:24463512
- BACOVA_02650 (IPT/TIG domain-containing protein BACOVA_02650): involved in, IDA PMID:24463512
- BACOVA_02649 (Xyloglucan-specific endo-beta-1,4-glucanase BoGH9A): involved in, IDA PMID:24463512
- BACOVA_02653 (Xyloglucan-specific endo-beta-1,4-glucanase BoGH5A): involved in, IDA PMID:24463512

xyloglucan catabolic process (biological process, GO:2000899)
- BACOVA_02651: involved in, IDA PMID:24463512
- BACOVA_02645: involved in, IDA PMID:24463512
- BACOVA_02659: involved in, IDA PMID:24463512
- BACOVA_02654: involved in, IDA PMID:24463512
- BACOVA_02656: involved in, IDA PMID:24463512
- BACOVA_02646: involved in, IDA PMID:24463512
- BACOVA_02644: involved in, IDA PMID:24463512
- BACOVA_02650: involved in, IDA PMID:24463512
- BACOVA_02649: involved in, IDA PMID:24463512
- BACOVA_02653: involved in, IDA PMID:24463512

alpha-L-arabinofuranosidase activity (molecular function, GO:0046556)
- BACOVA_02654: enables, IDA PMID:24463512
- BACOVA_02656: enables, IDA PMID:24463512

beta-galactosidase activity (molecular function, GO:0004565)
- BACOVA_02645: enables, IDA PMID:24463512

beta-glucosidase activity (molecular function, GO:0008422)
- BACOVA_02659: enables, IDA PMID:24463512
- BACOVA_02644: enables, IDA PMID:24463512

hydrolase activity, hydrolyzing O-glycosyl compounds (molecular function, GO:0004553)
- BACOVA_02646: enables, IDA PMID:24463512

polysaccharide binding (molecular function, GO:0030247)
- BACOVA_02651: enables, IDA PMID:24463512
- BACOVA_02650: enables, IDA PMID:24463512

serine C-palmitoyltransferase activity (molecular function, GO:0004758)
- spt: enables, ISS

xyloglucan-specific endo-beta-1,4-glucanase activity (molecular function, GO:0033946)
- BACOVA_02649: enables, IDA PMID:24463512
- BACOVA_02653: enables, IDA PMID:24463512
